# PMC3228557-1471-2164-12-463-S3.XLS-HIP1Si HIPPI dn-Ensembl ID

Organism: Homo sapiens
Source: Enrichr library Rummagene signatures
Set type: gene sets mined from supplementary tables of open-access papers
Resource: https://rummagene.com/

Labelled down (663):
ABCA13, ABHD16B, ABTB1, ACAA2, ACAN, ACOT7, ACP1, ACR, ACSS2, ACTL9, ADAM22, ADAMTS13, ADAR, ADCY1, ADCY4, ADH5, ADH7, ADRB2, AFM, AIM2, AKAP9, ALLC, ANK2, ANXA5, APCS,
AQP8, ARHGAP17, ARHGAP24, ARHGAP29, ARHGAP30, ARHGAP40, ARHGEF37, ARHGEF5, ARL4C, ARMC7, ARMC8, ARSJ, ARVCF, ASB13, ASB9, ASL, ASPH, ASTN2, ATOSA, ATP1B2, ATP6AP1, ATP6V0A2, ATP9B, ATR, ATRNL1,
AVL9, B3GALNT2, B3GALT1, BABAM2, BATF3, BCL7C, BDKRB2, BEND2, BIRC6, BLOC1S6, BRCA1, BRS3, BRWD3, BSN, BTG4, BTLA, BUB1B, C1QTNF7, C5AR2, CA9, CACNA1A, CACNG5, CADM3, CALD1, CALHM6,
CALML4, CARTPT, CASK, CASP8, CAST, CATSPER2, CBL, CBX4, CCDC124, CCDC134, CCDC136, CCDC14, CCDC180, CCDC184, CCDC22, CCDC54, CCDC7, CCDC78, CCL8, CCN2, CCR6, CD163, CD2BP2, CD300A, CD38,
CD3G, CD84, CDC42SE1, CDKN1B, CDKN1C, CDON, CDS1, CDYL, CEACAM1, CEACAM21, CEACAM3, CEACAM4, CEACAM5, CEACAM6, CEACAM7, CEL, CEND1, CEP57, CETN1, CFAP161, CFAP58, CFAP91, CFB, CHCHD2, CHCHD2P9,
CHD2, CILK1, CIZ1, CKAP2, CLCN1, CLCN5, CLRN3, CNGB3, CNN3, COCH, COL18A1, COL23A1, COL4A3, COMMD1, CORO1C, CPB2, CREB3L2, CRH, CRHR1, CSF2RA, CST8, CTPS2, CTSW, CXCR4, CYB561A3,
CYB5R5, CYLD, CYP39A1, CYP3A43, CYP3A5, CYP4A11, CYP4A22, CYRIB, DCAF10, DCLK1, DCT, DDR2, DDX28, DENND2C, DFFB, DMWD, DNAJC11, DNASE1, DPP9, DSG1, DSN1, DST, DUOXA1, DUSP3, EAF2,
EDDM3A, EDDM3B, EEF1E1, EGLN1, EGR1, EID2, EIF2AK2, EIF4EBP2, ELAC2, ELP5, ENTPD3, ERAL1, ERC2, ERG, ERMAP, ETFDH, ETS2, EXOC1, EYA1, F9, FAAH, FADS2, FAM131C, FAM135B, FAM171B,
FAM209A, FAM209B, FAM32A, FAM50B, FBXL4, FBXO9, FES, FGF10, FGF16, FGFR1, FGR, FKBP4, FKBP5, FMO2, FMR1, FNDC3B, FRS2, FSCB, FSHR, FXR1, GABRA2, GABRB1, GALNTL5, GALR1, GAMT,
GARIN2, GASK1B, GATA2, GATA3, GCN1, GEN1, GIPC2, GNA12, GNA15, GNAT1, GNRHR, GOLGB1, GON4L, GPD2, GPR15, GPS1, GPS2, GPX5, GRB10, GRM3, GRM7, GTPBP1, GTSE1, GUCY1A1, HADHB,
HBE1, HCN1, HDHD5, HERC6, HJV, HMCN1, HMG20A, HMGB3, HOMER3, HOXB1, HOXB3, HPCAL4, HSD17B6, HTT, ID3, IFNAR1, IFT38, IGFBP5, IKZF5, IL13, IL15, IL15RA, IL17F, IL17RB, IL17RD,
IL18R1, IL1B, IL1RAPL1, IL6ST, INPP5D, INTS7, INTU, IQCH, ITFG1, ITIH6, ITLN1, ITLN2, ITPKC, ITPR3, JAK3, KAT6B, KCNC2, KCNJ4, KCNK10, KCNN1, KCNN4, KCNS3, KCTD14, KDM3B, KIF15,
KIF4A, KIF4B, KIR2DL1, KIR2DL2, KIR2DL3, KIR2DL4, KIR2DL5A, KIR2DL5B, KIR2DP1, KIR2DS1, KIR2DS2, KIR2DS3, KIR2DS4, KIR2DS5, KIR3DL1, KIR3DL2, KIR3DL3, KIR3DP1, KIR3DS1, KLHL1, KLRG2, KNG1, KPNA3, KRCC1, KRTAP27-1,
KTN1, LAMB3, LGALS8, LHCGR, LINC02210-CRHR1, LNPEP, LRCH2, LRP1, LRP1B, LRP3, LRP8, LRRC47, LSS, LTBP1, LUZP2, MAGEA1, MAGEA10, MAGEA11, MAGEA12, MAGEA2, MAGEA2B, MAGEA3, MAGEA4, MAGEA6, MAGEA8,
MAGEA9, MAGEA9B, MAGI1, MAJIN, MAN1A1, MAOA, MATR3, MAZ, MBD2, MCM3AP, MCRS1, MED16, MEPE, MFAP4, MIS18BP1, MKRN2, MMP16, MMP17, MOGAT2, MPDZ, MR1, MRPS5, MS4A1, MS4A2, MTFR2,
MTMR3, MUC13, MUC5B, MUTYH, MYB, MYCT1, MYH8, N4BP1, NCOA1, NDUFB2, NEB, NECAB1, NECTIN1, NEK1, NEU3, NF1, NFIL3, NID1, NINJ1, NKIRAS2, NKX6-3, NLGN4X, NLGN4Y, NMNAT1, NOD1,
NOL8, NOX4, NPHS2, NR1H4, NR2C2, NR5A2, NRG2, NRXN1, NSMCE1, NT5C2, NT5DC3, NTRK3, NTSR1, NUAK1, NUB1, NUDT2, NUP42, OGG1, OGT, OPRK1, OR10Z1, OR2C1, OR51G2, OR52N5, OR5B2,
ORC5, OSBP, OSBPL1A, OSMR, OXR1, P2RX6, PAK1, PAM, PARP11, PARP6, PAX8, PCGF1, PDE4B, PDHA2, PDZD9, PEG3, PFN1, PHB2, PHF2, PHF6, PHF7, PIK3C2A, PIM1, PIN4, PIWIL2,
PKP4, PLAG1, PLCG2, PLD1, PLD2, PLPP1, PNO1, PNPLA3, POFUT1, POLE, POLR2K, POLR3GL, PON2, POSTN, PPP1R12B, PPP1R1A, PPP5C, PRDM8, PRG4, PRKAR2B, PRKN, PRLR, PRR5, PRSS12, PSG1,
PSG3, PSG4, PSG6, PSG7, PSG8, PSG9, PSMD1, PSPN, PTBP2, PTGER3, PTOV1, PTPN4, PTPRC, PTPRD, PTPRT, PURG, RAB12, RAB38, RAB5A, RAD50, RALGAPB, RAPH1, RAVER2, RBBP6, RBL2,
RBM41, RBX1, RCAN3, RECQL4, REPIN1, RGS13, RGS17, RGS3, RHOQ, RIBC1, RIDA, RIN3, RLN1, RLN2, RNF139, RNMT, RP9, RPE, RPEL1, RPGR, RPP38, RPRD1B, RS1, RUFY3, RUNX1,
SAG, SATB2, SCN2A, SEC31A, SERINC5, SERPINA1, SERPINB11, SERPINF2, SETX, SGCE, SH3BP1, SHANK1, SIPA1, SLC11A2, SLC14A2, SLC15A2, SLC15A4, SLC17A1, SLC19A1, SLC1A1, SLC22A13, SLC23A1, SLC24A4, SLC25A12, SLC2A8,
SLC30A10, SLC31A1, SLC38A10, SLC4A1, SLC4A9, SLC7A2, SLC7A6, SMUG1, SNRNP48, SOX18, SP140, SP140L, SPAG11A, SPAG11B, SPEM1, SPINT1, SPO11, SPOCD1, SRSF10, SRSF4, SSR4, SST, SSTR2, STAU2, STK11IP,
STOML1, SULT1B1, SULT1E1, SYNE1, SZRD1, TAC1, TAF1, TAF1L, TARBP1, TARBP2, TAS1R1, TAS2R16, TBC1D8B, TBCK, TBX18, TBX2, TCAP, TENM3, TENT4A, TESMIN, TFPI, TFPI2, THEMIS, TIMD4, TIMELESS,
TIRAP, TLR6, TLR7, TMEM126B, TMEM127, TMEM177, TMEM18, TMEM184B, TMEM254, TMPRSS2, TNFRSF19, TOR1B, TPM3, TREX1, TRIM23, TRMT10B, TSC22D2, TSLIG3A, TSPAN2, TTC14, TTC29, TTC38, TTLL11, TTN, TXNRD1,
UBL4A, UBR3, UGGT1, URI1, USH1C, USH1G, UTP14A, UTP14C, VCAM1, VCAN, VPS41, VPS53, VTI1A, WDFY2, WDFY4, WDR31, WDR45, WHAMM, WTIP, XRCC4, XRCC6, YAP1, YES1, YY1AP1, ZBTB17,
ZCCHC8, ZFP91, ZMYM1, ZMYND10, ZNF174, ZNF236, ZNF276, ZNF277, ZNF45, ZNF462, ZNF493, ZNF600, ZP2

Study: PMC3228557
